Compound: WAY-622033
Species: Homo sapiens
Database: Probes & Drugs

Targets (11):
- TP53 (tumor protein p53): biochemical pActivity 4.9
- ALDH1A1 (aldehyde dehydrogenase 1 family member A1): biochemical pActivity 5.72
- FFP: biochemical pActivity 4.96
- FTL (ferritin light chain): biochemical pActivity 4.55
- TGR: biochemical pActivity 6.6
- LEF: biochemical pActivity 4.5
- ALOX12 (arachidonate 12-lipoxygenase, 12S type): biochemical pActivity 5.45
- FBXO3 (F-box protein 3): biochemical pActivity 5.65
- MAPK1 (mitogen-activated protein kinase 1): biochemical pActivity 4.6
- HTT (huntingtin): biochemical pActivity 5.25
- PHKA2 (phosphorylase kinase regulatory subunit alpha 2): biochemical pActivity 5.1
